Transcription factor: NR3C2 (nuclear receptor subfamily 3 group C member 2)
Species: Homo sapiens
Database: ChEA3, ARCHS4 co-expression library
Content: the 300 genes whose expression follows the factor's most closely across public RNA-seq samples

Co-expressed genes (300):
OR4A45P, OR10D1P, OR5D18, ZNF965P, MARK2P11, SSR1P2, GAPDHP57, HAUS4P1, HRNR, ACE3P, HSFY6P, SLC5A4P1, DBIL5P2, KCNA4, OR2V1, BTF3P15, GPA33, KRT20, PLS1, RBM48P1, LGALS4, OR10P1, NUDT16, KBTBD12, CLCA1,
CDH17, POMT2, VN1R65P, NXPE1, SLC26A3, GUCY2C, ZG16, MUC13, HNRNPA3P7, CDX1, ATP8B1, CHP2, TMIGD1, PHGR1, ELOCP26, FAM47E-STBD1, MYO1A, PRR15L, AHCYL2, MYO1D, MAOA, BTNL3, PIGR, ST6GALNAC1, HHLA2,
CDHR2, TUBAL3, MOGAT2, MEP1A, TSPAN8, NXPE4, CLIC5, MISP, FAM3D, HSD11B2, HNF4G, SI, MYH14, GUCA2A, GNA11, PRR15, CDHR5, BTNL8, CLCA4, MEP1B, TMEM222, MUC17, SLC5A1, EPS8L3, ENPEP,
VPS13D, CLRN3, ACE2, CES2, GTF3AP2, CCNHP1, SLC9A3, PTPN3, SYNE1, TRIM64C, MYO5B, KRT34, NMBR, SDCBP2, LRRC19, EPB41L4B, ZNF689, SYN3, SLC10A2, MS4A12, FABP2, SLC6A19, ATP8A1, CPO, GCNT3,
GBA3, SOWAHA, USH1C, RPL21P23, GPD1L, FCGBP, NLRP13, CEACAM7, FABP6, UBR3, CMTM4, FABP1, FUT3, NHERF4, MUC2, LYPD8, HNF4A, XPNPEP2, ACOX1, MTUS1, ISX, COBL, MUC3A, SLC44A4, NLRP4,
ACCSL, LRRC66, TMEM45B, BLTP1, DOCK9, ALDOB, SPTBN1, B3GNT3, PARM1, PDE4DIP, ATP10B, RALGAPA1, KIAA1671, PDE8B, NLRP9, GABRG2, AMN, EPCAM, PPP1R14D, GDA, ADGRG7, TMEM238L, SH3D19, GUCA2B, TM4SF20,
APOBEC1, SLC7A9, FAM13A, HEPH, TCEA3, USP2, CCR3, ENTPD5, ATP1B1, MTMR11, ACTL8, CLDN7, TUBB8B, OR4C13, ENTPD8, ACSL5, CEACAM1, PLEKHH1, SLC39A5, KLF5, CYP2J2, PTPRH, MGAM, VIL1, NR1I2,
MALRD1, GDF9, VIPR1, MTTP, CEACAM5, TMEM54, CA7, ADAMDEC1, ACE, CAPN5, BAIAP2L2, ARHGAP32, POF1B, AKAP11, ADH1C, KPNA7, SELENOP, ARHGEF12, TUBB7P, SYNPO, SLC4A4, ATP1A1, LMO7, SLC13A2, LMTK2,
WEE2, ZFYVE9, MYO9A, TUBB8P7, CES3, TJP3, PREPL, PRAP1, ABLIM1, DPEP1, ATG2B, LRP1B, CGN, PCK1, PADI6, UNC13C, TRIM77, CAST, MGAT4A, ZZEF1, KLF9, IZUMO1R, RETREG1, DEFA6, SPINK4,
ZP2, RAPGEF5, WDFY3, ZNF840P, AOC1, ZP4, PPP1R13B, IHH, SULT1B1, DOCK1, MTMR3, REG4, VPS13C, MALL, CMYA5, TRIM15, USP13, MYO15B, CFAP58, CDC50B, TMPRSS2, ANPEP, OBSCN, MACF1, PPP1R3A,
ATP2B2, HERC1, FXYD3, TEF, ATP2C2, FRYL, KIF13B, FER1L6, RBP2, NEO1, CBX7, TUBBP5, KCNA2, TMOD2, SLC17A4, SMARCA2, ITM2C, SPARCL1, CDC42EP5, AQP8, DENND11, KALRN, SSU72L3, TXLNB, TRAK1,
TUBB8P10, IQCH, FGF14, TLN2, CNNM4, OLFM4, CDX2, COX5AP2, EBLN1, OOEP, KDM7A, ATP1A2, CYP4F12, SECISBP2L, RAPGEFL1, ST14, IGHEP1, ABCA5, FHIP1A, SYNE2, SLC9A2, NRAP, PPARGC1A, ATP9A, DAB2IP
